# Athetosis

Organism: Homo sapiens
Source: Human Phenotype Ontology gene annotations

A slow, continuous, involuntary writhing movement that prevents maintenance of a stable posture. Athetosis involves continuous smooth movements that appear random and are not composed of recognizable sub-movements or movement fragments. In contrast to chorea, in athetosis, the same regions of the body are repeatedly involved. Athetosis may worsen with attempts at movement of posture, but athetosis can also occur at rest.

Genes with this phenotype in their diseases (69):
- ABCC8 (ATP binding cassette subfamily C member 8): diabetes mellitus, permanent neonatal 3 (OMIM:618857, 1/1)
- ACO2 (aconitase 2): infantile cerebellar-retinal degeneration (OMIM:614559, 8/8)
- ALDH18A1 (aldehyde dehydrogenase 18 family member A1): ALDH18A1-related de Barsy syndrome (OMIM:219150, 2/4)
- AQP4 (aquaporin 4): Megalencephalic leukoencephalopathy with subcortical cysts (ORPHA:2478, occasional)
- AUH (AU RNA binding methylglutaconyl-CoA hydratase): 3-methylglutaconic aciduria type 1 (OMIM:250950, 1/10)
- CACNA1A (calcium voltage-gated channel subunit alpha1 A): developmental and epileptic encephalopathy, 42 (OMIM:617106, 1/5)
- CACNA1D (calcium voltage-gated channel subunit alpha1 D): aldosterone-producing adenoma with seizures and neurological abnormalities (OMIM:615474, 1/2); Primary hyperaldosteronism-seizures-neurological abnormalities syndrome (ORPHA:369929, frequent)
- CUX2 (cut like homeobox 2): developmental and epileptic encephalopathy, 67 (OMIM:618141, 1/9)
- CYB5A (cytochrome b5 type A): Autosomal recessive methemoglobinemia (ORPHA:621, occasional)
- CYB5R3 (cytochrome b5 reductase 3): Autosomal recessive methemoglobinemia (ORPHA:621, occasional)
- DDC (dopa decarboxylase): aromatic L-amino acid decarboxylase deficiency (OMIM:608643, 11/11)
- DNM1L (dynamin 1L): encephalopathy, lethal, due to defective mitochondrial peroxisomal fission 1 (OMIM:614388, 1/1)
- DPYSL5 (dihydropyrimidinase like 5): Ritscher-Schinzel syndrome 4 (OMIM:619435, 1/8)
- EPRS1 (glutamyl-prolyl-tRNA synthetase 1): leukodystrophy, hypomyelinating, 15 (OMIM:617951, 1/4)
- FOXG1 (forkhead box G1): FOXG1 disorder (OMIM:613454)
- FOXRED1 (FAD dependent oxidoreductase domain containing 1): mitochondrial complex I deficiency, nuclear type 19 (OMIM:618241, 1/1)
- FTH1 (ferritin heavy chain 1): neurodegeneration with brain iron accumulation 9 (OMIM:620669, 1/5)
- GAMT (guanidinoacetate N-methyltransferase): Guanidinoacetate methyltransferase deficiency (ORPHA:382, occasional)
- GCDH (glutaryl-CoA dehydrogenase): Glutaryl-CoA dehydrogenase deficiency (ORPHA:25, frequent)
- GNAO1 (G protein subunit alpha o1): neurodevelopmental disorder with involuntary movements (OMIM:617493, 1/4); developmental and epileptic encephalopathy, 17 (OMIM:615473, 1/4)
- GPRC5B (G protein-coupled receptor class C group 5 member B): Megalencephalic leukoencephalopathy with subcortical cysts (ORPHA:2478, occasional)
- HCFC1 (host cell factor C1): methylmalonic acidemia with homocystinuria, type cblX (OMIM:309541, occasional)
- HEPACAM (hepatic and glial cell adhesion molecule): Megalencephalic leukoencephalopathy with subcortical cysts (ORPHA:2478, occasional)
- IARS2 (isoleucyl-tRNA synthetase 2, mitochondrial): Leigh syndrome (ORPHA:506, occasional)
- JAM2 (junctional adhesion molecule 2): basal ganglia calcification, idiopathic, 1 (OMIM:213600)
- KCNA1 (potassium voltage-gated channel subfamily A member 1): Paroxysmal kinesigenic dyskinesia (ORPHA:98809, very frequent)
- KCNJ10 (potassium inwardly rectifying channel subfamily J member 10): Paroxysmal kinesigenic dyskinesia (ORPHA:98809, very frequent)
- KCNQ2 (potassium voltage-gated channel subfamily Q member 2): Self-limited infantile epilepsy (ORPHA:306, frequent)
- KCNQ3 (potassium voltage-gated channel subfamily Q member 3): Self-limited infantile epilepsy (ORPHA:306, frequent)
- KIF5A (kinesin family member 5A): myoclonus, intractable, neonatal (OMIM:617235, 2/2)
- MECR (mitochondrial trans-2-enoyl-CoA reductase): dystonia, childhood-onset, with optic atrophy and basal ganglia abnormalities (OMIM:617282, 1/7)
- MLC1 (modulator of VRAC current 1): Megalencephalic leukoencephalopathy with subcortical cysts (ORPHA:2478, occasional)
- MYORG (myogenesis regulating glycosidase): basal ganglia calcification, idiopathic, 1 (OMIM:213600)
- NAA60 (N-alpha-acetyltransferase 60, NatF catalytic subunit): basal ganglia calcification, idiopathic, 1 (OMIM:213600)
- NDE1 (nudE neurodevelopment protein 1): NDE1-related microhydranencephaly (OMIM:605013)
- NGLY1 (N-glycanase 1): congenital disorder of deglycosylation 1 (OMIM:615273); Alacrimia-choreoathetosis-liver dysfunction syndrome (ORPHA:404454, occasional)
- PC (pyruvate carboxylase): pyruvate carboxylase deficiency disease (OMIM:266150, 4/17)
- PDGFB (platelet derived growth factor subunit B): basal ganglia calcification, idiopathic, 5 (OMIM:615483, 1/31); basal ganglia calcification, idiopathic, 1 (OMIM:213600)
- PDGFRB (platelet derived growth factor receptor beta): basal ganglia calcification, idiopathic, 1 (OMIM:213600)
- PEX2 (peroxisomal biogenesis factor 2): peroxisome biogenesis disorder 5A (Zellweger) (OMIM:614866, 1/4)
- PHGDH (phosphoglycerate dehydrogenase): 3-phosphoglycerate dehydrogenase deficiency, infantile/juvenile form (ORPHA:79351, occasional)
- PIGN (phosphatidylinositol glycan anchor biosynthesis class N): Multiple congenital anomalies-hypotonia-seizures syndrome (ORPHA:280633, occasional)
- PIGV (phosphatidylinositol glycan anchor biosynthesis class V): hyperphosphatasia with impaired intellectual development syndrome 1 (OMIM:239300)
- PLP1 (proteolipid protein 1): Pelizaeus-Merzbacher disease, classic form (ORPHA:280219, frequent)
- POLR3K (RNA polymerase III subunit K): leukodystrophy, hypomyelinating, 21 (OMIM:619310, 1/2)
- PRRT2 (proline rich transmembrane protein 2): Paroxysmal kinesigenic dyskinesia (ORPHA:98809, very frequent); Self-limited infantile epilepsy (ORPHA:306, frequent)
- PYCR1 (pyrroline-5-carboxylate reductase 1): PYCR1-related de Barsy syndrome (OMIM:614438, 5/23)
- RBM10 (RNA binding motif protein 10): TARP syndrome (OMIM:311900, 1/3)
- RNASET2 (ribonuclease T2): cystic leukoencephalopathy without megalencephaly (OMIM:612951, occasional)
- SCN2A (sodium voltage-gated channel alpha subunit 2): Self-limited infantile epilepsy (ORPHA:306, frequent)
- SCN8A (sodium voltage-gated channel alpha subunit 8): Self-limited infantile epilepsy (ORPHA:306, frequent)
- SHQ1 (SHQ1, H/ACA ribonucleoprotein assembly factor): neurodevelopmental disorder with dystonia and seizures (OMIM:619922, 2/2)
- SLC16A2 (solute carrier family 16 member 2): Allan-Herndon-Dudley syndrome (OMIM:300523)
- SLC17A5 (solute carrier family 17 member 5): Salla disease (OMIM:604369)
- SLC20A2 (solute carrier family 20 member 2): basal ganglia calcification, idiopathic, 1 (OMIM:213600)
- SLC46A1 (solute carrier family 46 member 1): hereditary folate malabsorption (OMIM:229050)
- SLC6A8 (solute carrier family 6 member 8): X-linked creatine transporter deficiency (ORPHA:52503, frequent)
- SMPD1 (sphingomyelin phosphodiesterase 1): Niemann-Pick disease type A (OMIM:257200)
- SPG21 (SPG21 abhydrolase domain containing, maspardin): mast syndrome (OMIM:248900, 3/14)
- SUCLA2 (succinate-CoA ligase ADP-forming subunit beta): mitochondrial DNA depletion syndrome, encephalomyopathic form with methylmalonic aciduria (OMIM:612073)
- TRAPPC11 (trafficking protein particle complex subunit 11): autosomal recessive limb-girdle muscular dystrophy type R18 (OMIM:615356)
- TRPM3 (transient receptor potential cation channel subfamily M member 3): neurodevelopmental disorder with hypotonia, dysmorphic facies, and skeletal anomalies, with or without seizures (OMIM:620224, 1/8)
- TWNK (twinkle mtDNA helicase): mitochondrial DNA depletion syndrome 7 (hepatocerebral type) (OMIM:271245, 2/2)
- UBA5 (ubiquitin like modifier activating enzyme 5): developmental and epileptic encephalopathy, 44 (OMIM:617132, 8/8)
- UBQLN2 (ubiquilin 2): amyotrophic lateral sclerosis type 15 (OMIM:300857)
- UQCRQ (ubiquinol-cytochrome c reductase complex III subunit VII): mitochondrial complex III deficiency nuclear type 4 (OMIM:615159, 20/20)
- WARS2 (tryptophanyl tRNA synthetase 2, mitochondrial): neurodevelopmental disorder, mitochondrial, with abnormal movements and lactic acidosis, with or without seizures (OMIM:617710, 2/2); WARS2-related combined oxidative phosphorylation defect (ORPHA:572798, occasional)
- XPR1 (xenotropic and polytropic retrovirus receptor 1): basal ganglia calcification, idiopathic, 1 (OMIM:213600)
- YME1L1 (YME1 like 1 ATPase): optic atrophy 11 (OMIM:617302, 1/4)

Further genes annotated to more specific terms (117):
- ABAT (4-aminobutyrate aminotransferase)
- ABHD16A (abhydrolase domain containing 16A, phospholipase)
- ADAR (adenosine deaminase RNA specific)
- ADCY5 (adenylate cyclase 5)
- AP1S2 (adaptor related protein complex 1 subunit sigma 2)
- ARX (aristaless related homeobox)
- ATG7 (autophagy related 7)
- ATM (ATM serine/threonine kinase)
- ATN1 (atrophin 1)
- ATP1A2 (ATPase Na+/K+ transporting subunit alpha 2)
- ATP1A3 (ATPase Na+/K+ transporting subunit alpha 3)
- CACNA1B (calcium voltage-gated channel subunit alpha1 B)
- CACNA1E (calcium voltage-gated channel subunit alpha1 E)
- CASK (calcium/calmodulin dependent serine protein kinase)
- CDKL5 (cyclin dependent kinase like 5)
- CERS1 (ceramide synthase 1)
- CHKA (choline kinase alpha)
- CLPB (ClpB family mitochondrial disaggregase)
- CMPK2 (cytidine/uridine monophosphate kinase 2)
- COX20 (cytochrome c oxidase assembly factor COX20)
- DCAF17 (DDB1 and CUL4 associated factor 17)
- DLAT (dihydrolipoamide S-acetyltransferase)
- DMXL2 (Dmx like 2)
- EIF2AK2 (eukaryotic translation initiation factor 2 alpha kinase 2)
- ELP2 (elongator acetyltransferase complex subunit 2)
- ERCC2 (ERCC excision repair 2, TFIIH core complex helicase subunit)
- ERCC6 (ERCC excision repair 6, chromatin remodeling factor)
- FBXL4 (F-box and leucine rich repeat protein 4)
- FBXO28 (F-box protein 28)
- FRRS1L (ferric chelate reductase 1 like)
- FTL (ferritin light chain)
- GABRG2 (gamma-aminobutyric acid type A receptor subunit gamma2)
- GCH1 (GTP cyclohydrolase 1)
- GJC2 (gap junction protein gamma 2)
- GNAS (GNAS complex locus)
- GRIK2 (glutamate ionotropic receptor kainate type subunit 2)
- GRIN1 (glutamate ionotropic receptor NMDA type subunit 1)
- GRM7 (glutamate metabotropic receptor 7)
- GTF3C3 (general transcription factor IIIC subunit 3)
- GTPBP2 (GTP binding protein 2)
- GUF1 (GTP binding elongation factor GUF1)
- HPRT1 (hypoxanthine phosphoribosyltransferase 1)
- HSD17B10 (hydroxysteroid 17-beta dehydrogenase 10)
- HSPD1 (heat shock protein family D (Hsp60) member 1)
- INPP4A (inositol polyphosphate-4-phosphatase type I A)
- IREB2 (iron responsive element binding protein 2)
- IRF2BPL (interferon regulatory factor 2 binding protein like)
- LGI1 (leucine rich glioma inactivated 1)
- LONP1 (lon peptidase 1, mitochondrial)
- MECP2 (methyl-CpG binding protein 2)
- MED23 (mediator complex subunit 23)
- MICOS13 (mitochondrial contact site and cristae organizing system subunit 13)
- MICU1 (mitochondrial calcium uptake 1)
- MMUT (methylmalonyl-CoA mutase)
- MRE11 (MRE11 double strand break repair nuclease)
- MRPS34 (mitochondrial ribosomal protein S34)
- MT-ATP6 (mitochondrially encoded ATP synthase 6)
- MT-TL2 (mitochondrially encoded tRNA leucine 2 (CUN))
- NADK2 (NAD kinase 2, mitochondrial)
- NDUFA1 (NADH:ubiquinone oxidoreductase subunit A1)
- NDUFA13 (NADH:ubiquinone oxidoreductase subunit A13)
- NDUFA9 (NADH:ubiquinone oxidoreductase subunit A9)
- NDUFAF5 (NADH:ubiquinone oxidoreductase complex assembly factor 5)
- NEUROD2 (neuronal differentiation 2)
- NKX2-1 (NK2 homeobox 1)
- NUP54 (nucleoporin 54)
- NUP62 (nucleoporin 62)
- OPA3 (outer mitochondrial membrane lipid metabolism regulator OPA3)
- PANK2 (pantothenate kinase 2)
- PDHA1 (pyruvate dehydrogenase E1 subunit alpha 1)
- PIGP (phosphatidylinositol glycan anchor biosynthesis class P)
- PIGQ (phosphatidylinositol glycan anchor biosynthesis class Q)
- PIK3R5 (phosphoinositide-3-kinase regulatory subunit 5)
- PNKD (PNKD metallo-beta-lactamase domain containing)
- PNKP (polynucleotide kinase 3'-phosphatase)
- PNPT1 (polyribonucleotide nucleotidyltransferase 1)
- POLG (DNA polymerase gamma, catalytic subunit)
- POU3F3 (POU class 3 homeobox 3)
- PTS (6-pyruvoyltetrahydropterin synthase)
- QDPR (quinoid dihydropteridine reductase)
- RHOBTB2 (Rho related BTB domain containing 2)
- RNU4-2 (RNA, U4 small nuclear 2)
- RRP12 (ribosomal RNA processing 12 homolog)
- SCN1A (sodium voltage-gated channel alpha subunit 1)
- SCN1B (sodium voltage-gated channel beta subunit 1)
- SEPSECS (Sep (O-phosphoserine) tRNA:Sec (selenocysteine) tRNA synthase)
- SETX (senataxin)
- SH2B1 (SH2B adaptor protein 1)
- SIK1 (salt inducible kinase 1)
- SLC13A5 (solute carrier family 13 member 5)
- SLC1A3 (solute carrier family 1 member 3)
- SLC25A22 (solute carrier family 25 member 22)
- SLC25A42 (solute carrier family 25 member 42)
- SLC2A1 (solute carrier family 2 member 1)
- SLC30A9 (solute carrier family 30 member 9)
- SLC32A1 (solute carrier family 32 member 1)
- SPR (sepiapterin reductase)
- SPTBN4 (spectrin beta, non-erythrocytic 4)
- ST3GAL5 (ST3 beta-galactoside alpha-2,3-sialyltransferase 5)
- STXBP1 (syntaxin binding protein 1)
- SUCLG1 (succinate-CoA ligase GDP/ADP-forming subunit alpha)
- SUOX (sulfite oxidase)
- SYT1 (synaptotagmin 1)
- TIMM50 (translocase of inner mitochondrial membrane 50)
- TMEM106B (transmembrane protein 106B)
- TMEM151A (transmembrane protein 151A)
- TNR (tenascin R)
- TOE1 (target of EGR1, exonuclease)
- TRIM8 (tripartite motif containing 8)
- TSEN15 (tRNA splicing endonuclease subunit 15)
- TSEN2 (tRNA splicing endonuclease subunit 2)
- TSEN34 (tRNA splicing endonuclease subunit 34)
- TSEN54 (tRNA splicing endonuclease subunit 54)
- TUBB4A (tubulin beta 4A class IVa)
- UBR5 (ubiquitin protein ligase E3 component n-recognin 5)
- VPS13A (vacuolar protein sorting 13 homolog A)
- XPA (XPA, DNA damage recognition and repair factor)

Identifier: HP:0002305
Synonyms: Athetoid movements; Involuntary writhing movements; Involuntary writhing movements in fingers, hands, toes, and feet
Parent terms: is a Involuntary movements
Child terms with annotated genes: Choreoathetosis (141)
